Organism: Mus musculus
Source: Mouse Genome Informatics, Mammalian Phenotype annotations of single-gene genotypes

Genes whose perturbation gives this phenotype (5):
- Bcl3 (B cell leukemia/lymphoma 3): Bcl3<tm1Rie>/Bcl3<tm1Rie> PMID:12055593
- Tnfaip8l2 (tumor necrosis factor, alpha-induced protein 8-like 2): Tnfaip8l2<tm1Yhcn>/Tnfaip8l2<tm1Yhcn> PMID:18455983
- Nfkb2 (nuclear factor of kappa light polypeptide gene enhancer in B cells 2, p49/p100): Nfkb2<tm1Rsch>/Nfkb2<tm1Rsch> PMID:12055593
- Ccr6 (C-C motif chemokine receptor 6): Ccr6<tm1Gma>/Ccr6<tm1Gma> PMID:11254677; Ccr6<tm1Lira>/Ccr6<tm1Lira> PMID:17694574
- Slc15a3 (solute carrier family 15, member 3): Slc15a3<tm1a(KOMP)Wtsi>/Slc15a3<tm1a(KOMP)Wtsi> PMID:24695226

Further genes annotated to more specific terms (24):
- Ahr (aryl-hydrocarbon receptor)
- Batf3 (basic leucine zipper transcription factor, ATF-like 3)
- Cd207 (CD207 antigen)
- Chd9 (chromodomain helicase DNA binding protein 9)
- Csf1 (colony stimulating factor 1 (macrophage))
- Csf1r (colony stimulating factor 1 receptor)
- Flt3l (FMS-like tyrosine kinase 3 ligand)
- Gpr183 (G protein-coupled receptor 183)
- Hbs1l (Hbs1-like (S. cerevisiae))
- Hpse (heparanase)
- Il10 (interleukin 10)
- Il2rg (interleukin 2 receptor, gamma chain)
- Il34 (interleukin 34)
- Itgb6 (integrin beta 6)
- Jak3 (Janus kinase 3)
- Mfap2 (microfibrillar-associated protein 2)
- Mgl2 (macrophage galactose N-acetyl-galactosamine specific lectin 2)
- Nfkb1 (nuclear factor of kappa light polypeptide gene enhancer in B cells 1, p105)
- Runx3 (runt related transcription factor 3)
- Sppl2a (signal peptide peptidase like 2A)
- Stk4 (serine/threonine kinase 4)
- Tgfb1 (transforming growth factor, beta 1)
- Tnfsf11 (tumor necrosis factor (ligand) superfamily, member 11)
- Ttc7 (tetratricopeptide repeat domain 7)

Phenotype: abnormal myeloid dendritic cell morphology
any structural anomaly of phagocytic cells of the myeloid lineage that capture antigens in the periphery and then migrate to the lymphoid organs and secrete cytokines to initiate immune responses
Identifier: MP:0006173
Synonyms: abnormal DC1 morphology
Parent terms: is a abnormal dendritic cell morphology; is a abnormal mononuclear phagocyte morphology
Child terms with annotated genes: abnormal Langerhans cell morphology (14); abnormal myeloid dendritic cell number (21)
